# GO0045926 negative regulation of growth

Organism: Homo sapiens
Source: miEAA, miRWalk GO mature

microRNAs (24):
hsa-let-7b-5p, hsa-miR-106b-3p, hsa-miR-107, hsa-miR-125b-5p, hsa-miR-138-5p, hsa-miR-155-5p, hsa-miR-18a-5p, hsa-miR-192-5p, hsa-miR-199b-5p, hsa-miR-20a-5p, hsa-miR-20b-5p, hsa-miR-215-5p, hsa-miR-221-3p, hsa-miR-222-3p, hsa-miR-26b-5p, hsa-miR-296-5p, hsa-miR-335-5p, hsa-miR-33a-5p, hsa-miR-424-5p, hsa-miR-483-3p, hsa-miR-503-5p, hsa-miR-504-5p, hsa-miR-519c-3p, hsa-miR-650
